Organism: Homo sapiens
Source: Harmonizome dataset ENCODE Transcription Factor Targets (part 4 of 4)
Set type: transcription factor
Association: target gene-transcription factor associations by binding of transcription factor near transcription start site of gene
Measurement: transcription factor DNA-binding by ChIP-seq

Genes, continued:
B3GNT8 HTR1A AIPL1 MIR1324 CCDC82 FNBP1 SLC60A1 HNRNPUL2-BSCL2 CTF1 CCDC120 LIMK2 EAF1 DHDDS F7 DOK4 LRRC57 PGF POMP ESAM FAM186A ADAMTS1 MIR4761 FOXE1 APLNR CAMK2D
LOC100507377 PPDPF CEBPE GCNT3 MARK2 LACTB2 DUSP28 CEACAM16 MICOS10 NPHP3-ACAD11 CALHM3 AIF1L ATXN10 FGFBP3 ATP2B4 AFMID BCAS2 DNAAF1 AKNA LHFPL1 ADGRB2 CDK15 FLACC1 FJX1 LOC389705
YJU2B ATP5MG LOC81691 DOK3 CDK12 KLKP1 ITGB7 ITGB4 CUL5 OPLAH FAU OAZ3 DNMT3A ITLN1 MARCHF4 ADGRG6 CIB4 MIR550B2 NPPB MIR181C MTA3 MIR3913-1 GLO1 DPP9 OPN4
MT1IP LOC100129345 LINC01565 KLHL14 MLLT11 COPS7A EIF4ENIF1 ACAD10 NBPF1 DNAJC27 ANKRD7 CLK3 GDPGP1 MIR4650-1 GLI1 LINC00518 CBX7 HTR6 ITPR2 MIR153-1 GNB2 PPP1R42 NPHP3-AS1 MAPKAP1 NUDC
GTF2E2 EPB42 MARS1 ETS1 GARS1 PLK4 HTR1E EIF3L CXorf58 EXD1 MIR3202-1 STN1 PPP1R18 FBXL16 FOXF1 MARVELD2 KANK3 LRSAM1 EED SLF1 EPX CD82 KAT2A MIR9-2 IL12RB1
GPR83 GCC2 DKK1 ARF3 ADAT2 ODR4 INHBB CCR6 PCDH19 NID2 ATP5F1D FLJ40194 GPR68 ERCC6L2-AS1 HNRNPA3 MANSC1 KCNQ1OT1 KIF25 LAMTOR3 KIF27 EDN3 ASCC1 ATP2A1 COX6A1 C20orf204
ITGAX LOC283332 MAST1 CASC3 FAM90A1 CLRN2 FMO4 VPS50 BORA MIR1293 IMPDH2 LRP2 PELP1 PFN2 PCMTD1 DEUP1 GEMIN8P4 MIR300 GTF3C5 NPHP4 ANKRD39 LOC284632 FADS6 MIR26A2 MEF2B
FAM86B1 POLH ENKUR GYPE KRT8 HMGXB3 ABI1 ARHGAP15 MIDN IFIT5 H2AC12 MMRN1 ECH1 ABCA17P CCDC112 DNAJC1 MED12 CHPF2 HSPB2-C11orf52 PLSCR3 DORIP1 PEX14 CMA1 CEP97 CX3CL1
GIPC2 METAP2 LARS1 CDH5 PPM1L IER5 IER2 MKRN1 LRRC43 HOOK2 INPP5A PGCKA1 DEFB132 GOLGA7 CCN2 C3orf18 LRRC4C DEAF1 MIR4669 LCAT COPG1 P2RY8 AQP7 LOC283335 DGCR8
HAVCR1 ANKK1 FUNDC1 CCDC126 MIR30C1 NTN3 MDH2 APBB1 HES3 HIGD2B HLA-DQB1 CYP24A1 MIR29A C1GALT1 C20orf144 RIPOR1 HSD17B7 ACO2 COX14 PLPP6 GDF2 LMTK1 MIR504 COMMD7 PHGR1
CIC BDNF-AS FAM180B MIR4645 NSUN5 ABCA5 BAHD1 HOXC6 MFRP PKP3 PPOX NEIL1 FGFRL1 FAM117A FIGLA CPLX2 PBX1 CTDSP2 OSBPL6 MIR550A1 ARIH2OS HABP4 COX4I1 ALDH8A1 GXYLT2
PCK1 IFIH1 CIAO2B OR10V2P ARK2N GDI1 CUL2 MIR4311 INO80B MRPL42 PCDH12 JUND AP1AR APOA5 PDE4DIP EVPL ZFTRAF1 OPTN ETNK1 OMD TMEM272 PEX12 KCNE3 LYAR MFAP4
HECW2 SNORD138 MIPOL1 DYNLRB2 ARL4D CC2D2B COL6A1 LOC100505715 NCAPH CLEC3B MRPL14 ASNSD1 NUDT16L2P LINC00474 MIR296 AHNAK GNPTAB BLTP1 IRAK1BP1 DPF3 GPRC5A GBE1 FRA10AC1 MEI1 ELOVL1
MIR620 GTF3C3 ABTB2 MSC ANKRD65 LINC03122 BLK POLR1E MZB1 BOD1L1 LUZP6 CAPN11 SIRAL1 MRPL40 CCT3 AKAP9 KNG1 NTNG2 CPNE7 AP3B2 CCDC7 PEAR1 LCN12 PAGE5 ASAH1
ACP6 CARNS1 EPHB1 HTR7 PI16 DOC2GP LOC100506136 NUDT17 ENC1 AURKA ITGA10 ANKRD37 PKN1 HPCA KCNC2 PACRG BCAS3 GOT1L1 C9orf85 SNHG28 SLIRP-OT1 DDX51 NSF MIR661 EIF3F
MED26 CHSY1 EGFR EBF4 MAOB MLXIP GAREM2 MIR4633 ALDH1L2 FUNDC2 FRS2 C21orf91 CDH2 LRP1 PLEKHG7 AEBP2 PDK2 ATP5MF-PTCD1 GPR160 PEX10 LIX1 PPM1F ANTXR1 NFX1 ERLEC1
DAP EPHA3 NAA35 KANSL1L HAP1 CEP192 GTPBP2 GLRX2 MARCHF8 FNDC9 ABHD14A-ACY1 NIM1K H3C13 ENOX1 POLR2J4 DGKI NPM2 GDAP1L1 MAGEA8 AMTN ALDOC MAGI1 LOXHD1 COL18A1-AS1 FDX2
CYP21A2 KCTD10 MYH10 C11orf21 PDCL3 C2CD4A MAP1S PCDH1 MIR3663 CDK20 KIAA0319L HIC2 B3GNT2 CEP104 MIR130B CEP120 ANKEF1 GALNT12 HSPA12B ANKRD2 LAMC2 NKAP DENND2C MMP24 DNM1L
EVA1A LRRCC1 PCIF1 BOP1 CDCP1 LPP-AS2 MAN1B1 CFAP206 GIPR CADM4 ACTL10 CNBP C4orf33 MIR320C1 ABCD1 CLK2 DYNC2LI1 KRTAP5-10 NUDT2 NBAS LTV1 MZT1 LOC654342 AFP MOGAT3
CUL1 EXOSC7 CCL2 IFTAP KITLG GAMT NUDT5 IL20 NAPRT DNAAF9 BOK-AS1 ARRB2 BAIAP2 ISLR2 GSTM3 MIR3688-2 NDUFB7 CNIH1 BIN3 ACAP2 PPP1R3F CXCL12 ALS2CL GLIPR2 DUSP21
CLPSL2 SLC67A2 ASPDH HS2ST1 OTOP2 CCL26 PNPLA8 ADRA1D CFL2 CD83 NIT2 PFDN1 IFI44L LOC399815 PAN2 OSBPL2 CUL4A DYRK2 MAPKAPK3 CD320 LOC644961 NFIL3 DCPH1 CTSL P2RX5-TAX1BP3
EPM2AIP1 FAM151B EEF1E1 BORCS5 KCNN4 NLE1 PAFAH1B1 NKAIN3 ATG13 MBOAT1 MAP3K3 NDUFV2 PLXDC1 DDX55 PLSCR4 LETMD1 LRRC24 LGALS8-AS1 ORMDL2 FBXO15 PPM1H LOC554223 MANBA ACBD6 POLD2
EDN2 DGAT2 ANKRD30BL NCOA7 LALBA CEND1 DLEU2 GDAP2 LINC00173 CD300LG EXD2 ERCC6L FZD4 PLAC8 C14orf119 NHLRC3 MIR4478 MIR4683 HERPUD2 GHITM LHX4 ELOVL5 PHACTR4 METTL18 C20orf96
MMP10 CALU DOCK8-AS1 CCIN NCAPD2 EFCAB10 NPTXR LDB3 KIF12 OCIAD2 MTFP1 COMMD9 INO80D FLJ42351 COMTD1 CATIP GPATCH4 LOC374443 KAT5 BORCS6 FKBP1A POLQ ONECUT1 COMMD3 DRC9
JMJD8 KDM5A PITPNB DTX3L MSTO1 CDK5RAP1 MTFR1L LAD1 FZD7 MIR3648-1 COG4 ENDOV GPX4 FGA BAZ1B DLX1 KCNC1 LOC647323 CKB EPHB3 DDX27 EPDR1 ACLY BPIFB1 CDK10
BCS1L CLCN6 P2RY11 CTHRC1 KHDRBS1 DOC2B CPAP CLCF1 PFAS KCMF1 ADTRP MAP1A IL18BP DDX24 NIPSNAP3B BCL2L13 ECHDC2 PAQR8 MIR3692 NBL1 MIR4741 FBLL1 MIR1207 PHLDB2 OSBP
MSANTD3-TMEFF1 MRPL23 PLCL1 GON4L ISYNA1 NINL ADGRL2 ATP6V1A MRPL57 PBX2 METTL4 FBL COG6 CXXC4 C7orf57 MS4A8 EYA1 BEND7 EFEMP2 AAAS LOC100506548 MIRLET7B DCAF16 HPSE COX7A2
JAML H2BC8 CLEC4D SERTM2 DLEU1 PLA2G4A ALKBH7 MAP3K10 ABHD8 MIR4659A MIR4290 NOP9 C8orf44 CYS1 KCTD12 CALHM6 DEXI MIR4530 NBEAL1 CPS1-IT1 AIRN ABCA12 CNR1 ARHGAP12 FAIM2
CDCA8 MIR23A MIR146A NADSYN1 B3GALNT2 BLOC1S3 ATOX1 DFFB MAFG-AS1 JAZF1 GPR18 PGRMC2 NPTX1 CABYR PLAA COMMD8 INMT-MINDY4 CCDC121 FZD1 EZH1 ICMT LOC100505782 HOXB4 ADAMTS3 MBNL1
DNAJA4 MGLL NT5DC2 BST2 HLA-DQA1 NAPB CCDC85B CARMN MIR1282 CCDC50 ARL6IP5 A3GALT2 ARL14EP ITPR1 KTI12 FOXP2 CHCHD4 BAIAP2L1 MIR548H2 ANKHD1 KIF23 LENG9 MORF4L2 IL1B MAL
MMP15 IRX3 CDC5L CHPF HAPSTR1 LOC400655 KCNB1 CCDC83 MIR1224 LRRC40 HMMR ZNF22-AS1 ACD A4GALT MIR10B LOC645434 LMF1 INSRR GTSF1 IQCF2 LTO1 MAFF MYBPHL CSTF2 NUBP2
EMC3 ITM2C HLA-L GCFC2 GLS GHSR MAGT1 PLEKHG1 CLMN CDHR4 FGF6 ATAD1 RIPOR2 ADA NSG2 CLNK MRPS12 MIR770 CYP4F3 PHC2 BPHL MORC4 TRIR C1orf216 ARHGAP30
KBTBD3 ACP4 PIGO MIR4763 HCG11 MIR4692 TLCD3A NHLH1 FBXW8 MRFAP1L1 NDUFAF7 HSBP1 MLLT10 METTL2B DNAJC10 KSR2 FLYWCH1 CEACAM8 ARRB1 MIR1185-1 PDE12 FLVCR1 MIR190A C6orf141 H3C2
ARPC5 PNPLA2 CALM1 CHIC1 ARB2A NPY1R MAP3K7 LRRC56 HLA-G OSBPL8 ACSS1 MIR4456 FOXS1 MINAR2 HSF1 TSLIG3A EPB41L2 GUCD1 DDOST LGR5 GFM1 OSBPL9 PPCDC ENPP1 IL15
AMZ1 LOC100286922 SNORC GTF2I MAP9 MIR423 MRPL47 GDPD5 FOXO4 AKR1B1 JAG2 EIF5B MIR1539 CYB5R1 MICALL2 EDA EEF1D ITGA2 CLYBL LNPK IBTK BMP2K OR9G1 FOXO1 BRF2
LONRF1 LAMTOR4 LOC155060 AFDN FAM53B EIF4E2 LOC285484 DDX5 CELF3 CGB1 PLSCR2 CALHM1 CCDC197 GASK1B MLX FABP5 IK DSE LEO1 CD22 NPFF OR10S1 AKR1E2 ETV1 GOLT1B
DPAGT1 ARL4A CHAC1 DPEP2 CMPK1 EVPLL HTATIP2 MIA2 GBA1LP PCSK7 ABHD1 PIWIL4 LOC646862 METTL1 HCCS BLOC1S1-RDH5 KCNMB4 HIPK3 MIR4666A BTAF1 PHAX MKI67 HEMGN GPR137 PLAG1
MACROH2A2 NEK4 ARL3 MIR4442 PARG IGDCC4 GABPA ATP13A2 LETM1 ARHGEF6 AGPAT2 ARPC1A LCMT2 AP3S2 IDNK CCNA2 NICN1 LONRF2 LINC00226 GPR155 EPS8 INCENP GLUD2 H2AC19 LINC00479
CUEDC1 CFAP157 ENY2 CTSA CDC20 KIF13A DGLUCY LSM12 DECR2 KMT2E KCNK5 GOLPH3L OTUD6B PPP1R3D NECAB3 MIMS2 BIVM LOC100506178 CAMK2G PAEP EIF4A2 KLHL42 KIF5B MICAL1 CHL1
BOD1 ATP10D MRFAP1 PARD6B OSR2 ITGB1BP2 AP1S3 ORC3 CA9 KAZALD1 PIAS1 AASDH IFI6 EIF2AK1 LOC100288069 IGF2BP3 ARHGEF11 PPCS KCND1 ADAMTS4 CFH EXT1 MIR499A HBE1 PPP3CA
LEAP2 FOXJ3 POR MIR31HG PHF14 CRYBG2 GUCY1A1 MYOT SACK1H CHRNB2 MNAT1 MIR4497 HNRNPAB GPX8 CYP20A1 HNRNPDL PHF13 ATXN7 PLIN1 LTB4R P4HA1 ORC6 MIF GLB1 CPSF2
PPP3CA-DT MIR641 IRF2BPL F2RL2 CSNK1G2 ELOVL7 CTSO MIR4672 CLDN16 LOC645752 ADPRH MIR4441 CNOT3 LGALS2 JADE3 ARHGEF10 CPOX FAM168B TRMO ACOT8 MYOCD OTUD3 KANSL3 DDX10 HNF1A-AS1
A1BG PARP2 ABHD2 MIR4435-1 MAPK3 DCLRE1B ACSF3 MRPL10 CYB5A LRP6 METTL2A APBA1 DTYMK HERC4 CASD1 PACS1 PKIG PCDHGA1 KLK12 NRIP1 CROCCP3 GNL2 PDCL PDE8A MROH6
GYPC FOXD1 LOC100506207 CIDEB MYOM3 RUMY4 NAT8 GPRASP2 H2AC17 FBXO48 MFHAS1 ASPNAT MIR23AHG EIF2AK4 PNMT STUM CNNM4 MAP4K5 LIN54 PCBD1 ERCC5 CABLES1 HDIP1 KIF14 ANKRD35
ESRP2 CPVL TNFRSF10A-DT DTWD2 DKC1 LOC642236 BCL10 ODAM BRD10 LRRC49 GINS4 MCM2 MIR1827 BEGAIN EPHA1 CD69 LOC100268168 GGA3 LINC01465 LOC220729 MMACHC GRK5 MIS12 FAM86C1P C19orf38
QTMAN KCNG3 CDS2 GGNBP2 DDX19A IQGAP1 MIR567 GFOD2 MIR196B MIR3157 PDCD7 CLIC2 OLA1 PHF10 BUD13 AACS CDK17 ANGPTL8 MIR3618 ARHGAP4 DGCR6 GGCT GOT1 IGLON5 NLRC3
LONP1 ABCG1 NT5M CLTCL1 PCNX3 HPD AP3B1 AVPR2 NOA1 ENAH LYN BAZ1A KCTD7 KLHL21 DCTD PPP1R13B POLR2C MDC1 PCTP EIF3E ETNPPL COA1 FAM174B GIP AGTRAP
GRIK1 MTM1 LHB GLT8D1 LOC100289650 CDAN1 NT5C3A MAGEB2 FRK GMNC GRIN2D GCGR ELSPBP1 EXOSC8 SHISAL1 MAP3K13 ENTPD7 CEBPG NCBP3 FSTL5 SLC71A1 LRR1 PCYOX1L NRIP3 ANGPTL2
IHH GRTP1 C1R TESMIN COX7A1 FOXN3 LENG8 OMA1 FBN1 KGD4 COIL COBL MIR3622A ARMC1 CLN5 LOC730101 LZTFL1 CNIH4 ETNK2 BBS7 ABCC10 CIMIP6 CIART CARM1 PDIA3
DTL CCDC149 NGRN ARG2 MYOZ3 LOC286190 KCNRG GAL3ST2 DONSON E2F2 MIR4289 LBX2 MIR603 OPA1 GAS1 NEURL2 ATP6V1B2 CYB5R3 MIR3610 LINC01555 PLEKHA7 PDIA6 GRIP2 CCDC146 HMCES
PLCXD2 MAP1B MIR4762 PDGFB BMF CLP1 CECR2 CLCA1 ECHDC3 PLA2G3 ALOX5 LOC100132215 FCRL5 HIPK2 ANKRD27 DNAJC13 EFHC2 LOC286059 FBXL4 CTBP2 EEF1A2 PLK2 CDR2L H2AC7 PCYT1B
NRG4 LOC100132891 MIR320A DPP7 ARHGAP5-AS1 HSD52 CPLANE1 CABP1 GEMIN2 HMGXB4 HENMT1 LPXN PIGM C3 CIMAP1C OST4 DBIL5P GRK3 MIR1469 EXOSC3 KRTAP10-6 CMSS1 GAS2 POLR3K NDUFA12
DNM2 CSMD3 IGF2R NME1 HNRNPM ID3 C1QBP GNAO1-AS1 CHST13 OXER1 NHSL1-AS1 GPR176 GNL1 FZD2 LOC100287042 ADGRL1 ATP8B1 HUS1B GALNT11 MIR10A LRP11 FMNL2 MELTF-AS1 SHTN1 GRK4
MIRLET7D CHD3 CNOT6 MIR4519 HDGF CBY3 GPBP1L1 INTS6 PLEK2 ADHFE1 ADAM19 DPY19L1 KMT2C EPCIP-AS1 LINC02817 FAM174A MYCBP2 CD1D NWD1 H4C1 MRGPRG NUDCD2 CHLSN ADK PAF1
GAPVD1 MC5R H4C13 NR2F2 LRRC10 DKK2 COL8A1 CLIC4 DEPDC5 HIF1AN NDUFA9 SGF29 PDCD4 ARL8A ADAMTS14 LSM3 FBXO7 PLA2G6 KLLN ELOF1 C19orf25 BEST4 SRARP ENTPD4 PBLD
CATSPER2 LOC728175 FFAR2 ELAVL3 ADAMTS6 ANGPTL6 CREB3L2 AOC4P RTL6 PHLDB1 PIK3R2 HAND2-AS1 CREB3L4 ATG14 PPP1R15A GNAO1 H3C12 GTF2IRD1 SLC9A3-OT1 PDLIM1 MRPL41 FMR1 NREP MIPEP MIR3200
NDST1 LOC100288842 ARID3B MFF POLI MIR4285 CAPN14 CELA3A DHX15 GCKR NPW PHOSPHO2 MIR4792 GTPBP3 MIR658 BCHE ERVFRD-1 EPHB2 PLEKHA6 MMD IRGQ FBXL17 CLCN5 LGALS3BP EML5
CYP3A4 HJV NASP HMGN2 MMP9 ARMH1 HIBADH CYP7B1 CORO1B HTATSF1 NDUFA13 PES1 LHX6 LYL1 MIR4536-1 LCT DDX52 ADGRG1 CDIN1 EMILIN1 MYL9 WDCP CHCHD6 CBARP CXCL16
AGER LY9 AICDA NLRP14 MARCHF3 TEPSIN CFP CSTF1 MTMR10 LCN8 CCDC137 CYP3A7 LOC100506801 HIPK1 MIR557 MRPL15 GPX5 PABPC4 PAM KRT34 MGST3 MCHR1 KCTD18 MAST2 DLAT
EXOC6 PGM1 ASIC1 LTB4R2 CAPG TMEM273 NAA40 KIAA1191 NAB2 PLCG1 ATP5ME LMBRD1 EHHADH ABHD14A FAM156A COX11 C1orf116 LOC643339 PARP8 PPP1R3B BACE2 CD79B ELOVL3 CDC42EP2 CARMIL1
CCR2 DUSP10 EFNA5 BHLHA9 BRSK2 KIFC3 HBG1 CCDC6 MCTS1 ARHGEF17 DDX47 MATN2 INMT MIR942 ARAP3 LANCL2 CCL22 ABCD3 ABCD2 AKR1B10 NCOR2 LRFN4 PAAF1 NELFCD PARP3
ASAP2 DTX1 BICC1 DNTTIP2 OXSR1 LINC00520 MGAT4B PMM2 MIR647 FOXK2 AQP8 KLC4 BMP10 CFAP70 CNNM2 KLF4 PGAM2 OTOP3 CCDC152 CFAP126 EFHC1 GRPEL1 GLUL LEFTY1 POLA1
LIMD2 EPO NOP53 ARL2BP DIS3L LIFR MNDA MTRNR2L2 LUZP1 LINC03040 ACSL1 WASHC2A GTF3C6 LINC00485 INO80E PFDN4 ARID1B LOC283856 MEIOB CCPG1 MIR4258 ITPK1 MIR451B LOC100499194 GAB1
DDX56 CHCHD7 ARID4A FASTK GALK2 AK7 LIMCH1 MIR4280 MIR4732 ESPN FUT1 PAPSS2 PLEKHM1P1 SPATA31G1 FLJ30679 GLTPD2 GRAMD1B PAQR5 PPIL3 CTSE PPP2R1A NT5E GMPR2 LOC93622 FUZ
SOFU1 NAALADL1 HUWE1 LINC00207 LYZ DENND10P1 MRPS28 PLPP4 GRM1 DOK1 PIK3R6 MRPL23-AS1 MIR550A2 OTUD4 ERCC4 OAF ATG101 BTG1 IL17RC AIDA FBXO6 DCAF17 CASP8 CRTAP FAM222A
CHMP4C APOA1 ARRDC3 ADGRF4 PKD1L3 FGG NBPF15 LAMP2 IARS2 IL4I1 MTO1 GORAB ITGB1 GPAM APLF CACNG7 CYLD ARHGEF26-AS1 LYST BLCAP ACTA2 CTNNBL1 MIR4707 CYP51A1 ERV3-1
EWSR1 GGT7 BRMS1 LPP FAM86DP PLEKHG2 PER3 NARS1 DOK6 JPT1 POLR2F HGD DENND4B CNOT1 MIR4524A M6PR ERAP2 MIA3 DNMT1 PMPCA PIGW CXXC5 FBXL13 CWF19L2 SLC61A1
NLRP12 ANKRD36B PHC3 LOC284788 HLTF ATP8B3 CIBAR2 LOC286367 NPRL2 ITPA KIAA1614 KDM4A DRC10 FAM215A MIR138-2 FBXW9 PDCD1 LRRC8D GLOD4 BRIP1 MRPL50 NFKBIZ ANKFY1 MNX1 COL26A1
CABCOCO1 COMP ACVR2B APOB ESPL1 CACTIN APOO PACRGL C17orf67 KIAA0586 PDZK1 FAM81B COA5 MAGEC2 PEX3 KCNS3 NUCB1 ARGLU1 ARMH4 LOC646999 LENG1 GINS3 GRN ADRA1A MIR1-1HG
GPN1 IFIT3 LOC100130357 LINC00471 FANCC LOC100506083 DAB2IP CA5B CCDC88B PLPP2 ATG10 MGC12916 CCDC40 DCPS AUH APOC2 ATG9A INAFM1 FAM13B RIDA FUCA1 JMJD7 LZTS3 GAPDH NDUFA10
MIR3922 MIR4531 NPTN MIR200B IFFO1 LRG1 GARIN3 PEX1 DENND11 MIR1181 GCSAML MIR212 CFAP58 MTOR CEP83 PIGQ NAGLU ARFRP1 NVL DNAH8 BAK1 EPHB4 PCDHGA7 PMEPA1 ACVRL1
HOXB2 MFAP3 FLNC MRGPRD PDCD10 NIPSNAP1 RBIS FLRT3 ARHGAP35 FAM241B DNAJB14 C10orf90 TLCD3B ANKRD10 FOXRED2 GPRC5C EGR4 C5orf15 MCUR1 GPR150 FBXW4P1 NYAP1 PLPPR5 ACAA1 GNGT2
LINC00111 FIRRM CHD9 MKRN2 ASF1A GP2 EIF2B2 AKR7A2 KCNN2 PDE4C COG1 HIRIP3 ADAMTS13 EMC7 MGC72080 EMP2 MTMR14 CREG1 MSTO2P MYO1F BBS12 DPCD KRT19 CACNA1S NAA20
PCSK1 CASC15 FOXP4 CARD10 MRGPRX4 IQCB1 NACC2 IKZF2 PEX19 KLHL20 C5AR2 ESYT2 POU3F2 ARHGAP40 PJA1 NFU1 FCGR2A MIR4256 METTL22 IGF2BP1 CDKN2B FOXN1 MIR3187 CBX3P2 H1-4
PARM1 CD247 PNMA3 CIMAP1B GPT EDN1 DGKG MDN1 NEUROG3 NOP10 MIR339 NXPH3 CCNF BCO2 GUCA2A MIR3176 FAM111A ITPKA AGO4 GSDMD LOC643770 FEM1A FYN PLPPR3 LOC401463
CCDC71 GFI1 MYL3 CPNE5 COG5 HSPB3 OCEL1 FAM228B JHY ATG12 DOP1A ITGA5 DNAJA1 LIN52 FOSL1 ORAI3 ADGRA3 C16orf86 NOPCHAP1 MCCD1 MIR4325 FBXW11 HOXA3 CHEK2 EFCAB9
C8orf76 ATF4 PIGX NAA80 BTBD18 HSPA12A FCGR1A CKLF-CMTM1 MIR4676 PFKL PDZK1IP1 HBQ1 GRXCR1 FLJ36000 MAPKAPK5 BRD1 CXCR4 KCNK15 NHP2 DAPK2 LINC00029 PHLDA1 FKBP2 CHTF8 POLR3GL
CNTROB MTERF2 PCSK5 MIR549A GNB5 OIT3 LOC100507600 ATP5F1C RADX FBXO8 TMEM94 IFT52 APAF1 HOXA10 LOC652276 HOMEZ NOS2 OXT NEDD4 E2F5 CCR9 MGAT1 BCL9L ZBED11 CHTF18
CLIP2 LRWD1 NFYC CRYZ PDE6D COPB1 MAK16 LILRB1 KLHL2 PI4K2B CDC25C LTA4H IL36B NSA2 SNHG32 PFKM INPP4B FLCN ABCB9 BCRP2 NKAPD1 C9orf40 LOC339529 CREB3L3 FASTKD3
MIR3141 IRF2BP1 NUP85 GATA4 C3orf62 IGFN1 KCNJ12 LOC100130691 NFKBIL1 LOC729739 ABR GDPD1 PPM1B LAMTOR1 ORAI1 ANO9 EPN3 FTCDNL1 ACE ACSL4 ERP44 C11orf91 GUSBP5 PDYN PA2G4
KLRC2 H1-2 GRIK1-AS2 MKRN3 H1-8 MIR4252 PIP4K2C MARCHF2 MGST1 EIF2A CHPT1 PPARGC1A ABCF1 MYBBP1A DNAJB1 MIR4466 OSTF1 CCNT1 SLC49A4 CCDC144CP P4HA2 MAPK1IP1L MSX1 CDC42SE1 DUSP5
PMF1-BGLAP FXYD5 ENDOG PNKD GSTZ1 BTBD6 EEF1DP3 NAALAD2 LRPAP1 COX6A2 GRIK3 NME3 CLCN3 KIF18A PAPOLG ACTR5 B4GALNT1 PHF20 CDK5R1 MRPL9 CUTC FABP3 BCL11B PLD2 ATAD3A
HDHD5-AS1 MORC1 UQCC6 CDKN2B-AS1 LRP4 LINC01599 GJC2 KIAA0232 MDS2 ME1 CLDN14 MCF2L2 MIR3154 IL1A IST1 BLMH HYPK NSRP1 DIP2B RUMY1 CGB8 LIMD1 LINC00473 KDM5D EEF1E1-BLOC1S5
IQCE KIFC1 FAM43A BAMBI PGD LOC100130992 MFSD1 CNNM3 DUSP16 CXCL5 CASC2 FZR1 PNN KCTD14 MBIP LOC728613 LOC727710 LRFN3 FNDC4 MEPCE METTL23 OGFRL1 DMGDH CYTIP PHAF1
LIPT2 EIF3K ALDH18A1 NQO1 FAM50A OSBP2 ERVK13-1 MESP2 NEMF PMP22 CALML5 SACK1B LOC100507577 DRC12 ACSS2 DNAI7 ABAT C12orf60 ATF2 OR5AU1 C9orf163 CHD2 ANXA2 ATXN1 GPR142
PARP1 ATL3 GPR146 KCNG4 CSNK1G1 LRRC47 CYP4F29P MAGIX AIMP2 CXorf38 ASB2 RFLNA MIR3936HG MATCAP1 TLE5 IZUMO2 PLCXD1 OR2L13 CORIN DAGLB CFAP36 CLDND1 POFUT1 HK2 LIG4
NIBAN2 PLBD1 LRRN4 DNASE1L1 CRY2 MED25 C3AR1 SHLD2 SAXO6 ADAMTSL5 PHPT1 GNPDA1 KIAA0408 BCAT2 MEAF6 FCRLA MIR218-2 NCAPH2 PLD3 PPP1R11 ADGRE4P PIGP POLR2A KMT2D CMBL
OLFML1 BMP1 FRAS1 GALP MUC1 FAM3A DCAF8 MIR589 CHRNA2 DPH7 NKTR EIF2S2 PKNOX1 PPIF CNN1 ANKRD11 PLEKHA3 IGLL1 KIAA0040 FAM167A MCC CFAP410 ADH5 AMHR2 KBTBD7
OR52A5 MRPS11 DDX49 MIOX LOC642361 ARPC1B AQP2 DYRK1A ARVCF INTS10 KXD1 IPMK CALHM5 POMGNT2 ACOT4 ACO1 CBX1 MIR4314 APRT PARP10 LOC100289495 COXFA4L2 H4C9 HSPE1 HMX2
MORN2 IL13RA1 ARFGEF3 H2AJ POU2AF3 CACNA1G CPT2 GRB2 HSPA13 FBXO42 PLA2G4B ADCYAP1 MIR551A MRPS5 DHODH OLFML2A MBNL3 NTSR2 DMRTA1 BSN-DT C1QA ESD EHD4 FHAD1 EFHB
COG3 MIR7-3HG NEURL1B C1QTNF4 PFKP PIK3CD EEIG1 HTR3A CXCL2 LOC730102 NRROS DNAH7 OOSP1 MIR365A ITPKB PDSS2 LYPD2 HES7 DENND1C NUP50 LMCD1 ATP6V0D2 FPGS MAST3 POU3F1
MIR3936 NTMT1 MYL12A EPHA2 NAT10 CSF2RBP1 KMO NBPF7P EIF4EBP1 ATP2A2 MIR4736 LHFPL5 ADAM3A PARS2 PKD1L2 BLOC1S1 MRPS9 GPR3 BCKDHA MCTP1 ABCA2 AIFM3 ATP6V1C1 LYRM2 LARP1
MIR9-1 C10orf55 MKNK2 CNR2 ILDR1 MIR101-2 NGB FBXO43 MRPL30 ETFB MRM1 MBLAC1 PF4 IKZF3 GSTM4 IFT43 KLF10 FLAD1 INHBA HNRNPA0 MIR4437 MIR3690 ASCL4 CPN2 SPMIP3
NOC3L PDSS1 CINP LDHC DICER1 FAM161B C1orf52 FAIM HEBP2 CYP3A43 HEATR1 HYI DNAAF4-CCPG1 IRAG1 LOC100505549 FAM53A MLANA PANK4 ALCAM LIN7B SMIM26 LRRC8A HELB OGA DMBX1
REX1BD FAM193A NDUFAF1 APLN MIR148A ACOT11 HAR1A CHST14 PAQR4 KCNJ9 CCL1 FAM120C AKT2 PLA2G4C GAR1 CYP26B1 DDX23 BEX4 LOC285000 PGLYRP2 C1orf35 PRECSIT MIR2861 MIR96 ATF7
MN1 FPR3 ACKR1 CIDEC GTF2A2 MAP4K4 CRYZL1 ATP2A3 BCL9 CCT7 IKZF1 COPS6 MYPOP FREY1 AGAP3 MIR3935 MIR183 C16orf95 ADRA1B TASOR2 LDHAL6A DPM2 MEF2D MCFD2 MRPL48
MEGF8 HECA MMP25 ACTG2 CIMAP3 ALKBH5 ITGAE GZMH DYNC1H1 ARL14 MIR4301 GPR37 IL6R PLEKHH3 JMJD1C GAS5 CHMP2A CARMIL3 HLA-DPB2 CYRIB MIR760 CD40 FOLR1 GLCE NUPR1
MAPK10 KNSTRN FIZ1 HPS5 IQSEC3 PILRA CD300LF ATP1A1 KLHDC1 DGCR6L CHD6 FIGNL1 PATZ1 APTX ISG15 ACVR1C DDX1 HNRNPA1L2 HDHD2 CYBC1 OR2T1 OSBPL1A ITGB2 KLHL11 H3C8
NPR3 EP400 BDH2 MIR4479 AFG1L ME2 CFLAR CCT5 POLR2B MIR3651 NKIRAS1 PADI2 DENND6B ITGAM DPH2 KRTAP21-3 GABPB1-IT1 GPATCH11 DNASE1 DEDD2 MIR4738 FICD FBXL15 CNIH2 LOC283299
ATRN CATSPERG KIAA0319 GABARAPL2 MYO1H CRCP PCLO PLCG2 ARFGEF2 LYSMD3 CTNS FUT5 CLHC1 MED31 KCTD15 MUC2 PNMA2 MAP2K4 ISG20 ETFA PNPLA4 FMN2 BAG2 IKBKG COMMD1
MARCHF11 MSRB3 CFAP119 ADAP1 BORCS7 PMS2P5 MIR138-1 NT5C2 MYO9B EMG1 NCOR1 UTP25 FES CAPN1 ADGRF3 CCNL1 DLG3 C14orf39 E2F3 MOSMO BPTF ALG5 NIN MAGEH1 NKAIN1
LMNTD2 ATP13A3 DPEP1 IREB2 NDUFAF6 MAF FIS1 JAK2 MGAT5 FLYWCH2 ESYT1 PLAGL1 ADD2 HAPLN3 CACNA2D1 MIR4727 CPPED1 MIR548H4 POU6F2 NGLY1 ENG MIR4435-2 LINC00160 ATM MCIDAS
ANKRD36 H3-3B MSMP CERS1 GNL3L MIR4710 PPP2R5E KLHDC2 BCKDHB AMFR LINC00261 NAA25 IDUA CXCL1 C1QL4 CCNQ L2HGDH RAB5IF FERMT1 OPN1SW OTUD1 ARF6 MAP3K8 CADPS PIPOX
BTLA H2AC4 FRAT1 PPM1K PLXNA1 CD19 C6orf62 COL22A1 GLOD5 PABIR1 GPR35 LOC389765 HLA-DRB5 CCDC169 DCLK3 LOC100134368 P2RY6 MED29 DBX2 PIEZO2 MIR3185 MYADML BNIP5 CTIF CROCC
H2BC11 KLRG2 LOC100505478 C14orf93 CST9 ANKS4B CAV1 MED9 CEP55 JUP CSRNP2 FAM76A ENTPD6 PHYH MECR FIGN HDAC5 CCDC107 MRPL43 ALPL GIMAP7 FZD6 ACBD5 LOC646626 FDX1
BTBD17 PCDH17 MIR3928 FBXW2 FAM53C DRC7 LOC100289361 ESS2 CENPF GATA1 BEX1 CDC42EP3 COX5B PEX13 FANCM C1QTNF5 COQ10A CA11 DNAAF19 FMC1 ANKRD17 INTS15 IFT38 ECE2 IDI1
PORCN ELK4 DNAJC11 CCL27 ABCA4 LRRFIP1 CCDC138 CLCN1 CFAP299 ADPGK C20orf141 CLGN NRXN1 H2BC15 ESYT3 CYP2R1 AKIRIN2 FXYD3

Set: RCOR1
REST corepressor 1. This gene encodes a protein that is well-conserved, downregulated at birth, and with a specific role in determining neural cell differentiation. The encoded protein binds to the C-terminal domain of REST (repressor element-1 silencing transcription factor). [provided by RefSeq, Aug 2011] (NCBI Entrez Gene Database, 23186)
Link: http://www.ncbi.nlm.nih.gov/gene/23186
